Chromosome 13
Sus scrofa, miEAA, miRBase Chromosomes precursor

microRNAs (17):
ssc-mir-9805 ssc-let-7c ssc-mir-802 ssc-mir-128-2 ssc-mir-1224 ssc-mir-16-1 ssc-mir-138 ssc-mir-425 ssc-mir-9850 ssc-mir-6529 ssc-mir-135-1 ssc-let-7g ssc-mir-99a ssc-mir-191 ssc-mir-28 ssc-mir-155 ssc-mir-15b
